# IGF1R

Organism: Homo sapiens
Source: Enrichr library KEA 2015
Set type: substrates of a kinase
Resource: http://amp.pharm.mssm.edu/Enrichr

Genes (86):
- BLNK (B cell linker)
- FABP3 (fatty acid binding protein 3)
- IL2RB (interleukin 2 receptor subunit beta)
- LPXN (leupaxin)
- CD3G (CD3 gamma subunit of T-cell receptor complex)
- IRS1 (insulin receptor substrate 1)
- NTRK3 (neurotrophic receptor tyrosine kinase 3)
- KIT (KIT proto-oncogene, receptor tyrosine kinase)
- MET (MET proto-oncogene, receptor tyrosine kinase)
- IGF1R (insulin like growth factor 1 receptor)
- BCAR1 (BCAR1 scaffold protein, Cas family member)
- MAPRE1 (microtubule associated protein RP/EB family member 1)
- IFNAR2 (interferon alpha and beta receptor subunit 2)
- GJA1 (gap junction protein alpha 1)
- MUC1 (mucin 1, cell surface associated)
- CTTN (cortactin)
- PTK2 (protein tyrosine kinase 2)
- VCP (valosin containing protein)
- INSR (insulin receptor)
- LCP2 (lymphocyte cytosolic protein 2)
- MERTK (MER proto-oncogene, tyrosine kinase)
- SLC6A1 (solute carrier family 6 member 1)
- LPP (LIM domain containing preferred translocation partner in lipoma)
- PRKCA (protein kinase C alpha)
- PDPK1 (3-phosphoinositide dependent protein kinase 1)
- JAK3 (Janus kinase 3)
- CD28 (CD28 molecule)
- FGFR1 (fibroblast growth factor receptor 1)
- CRYGB (crystallin gamma B)
- GHR (growth hormone receptor)
- ANXA1 (annexin A1)
- JAK2 (Janus kinase 2)
- BMX (BMX non-receptor tyrosine kinase)
- PDLIM1 (PDZ and LIM domain 1)
- PIK3R1 (phosphoinositide-3-kinase regulatory subunit 1)
- CRK (CRK proto-oncogene, adaptor protein)
- ADAM15 (ADAM metallopeptidase domain 15)
- FABP4 (fatty acid binding protein 4)
- PTK2B (protein tyrosine kinase 2 beta)
- TRIM39 (tripartite motif containing 39)
- DDX3X (DEAD-box helicase 3 X-linked)
- TEC (tec protein tyrosine kinase)
- BAIAP2 (BAR/IMD domain containing adaptor protein 2)
- NAPG (NSF attachment protein gamma)
- CSF1R (colony stimulating factor 1 receptor)
- ETS1 (ETS proto-oncogene 1, transcription factor)
- ADRB2 (adrenoceptor beta 2)
- YES1 (YES proto-oncogene 1, Src family tyrosine kinase)
- BDKRB2 (bradykinin receptor B2)
- DAB1 (DAB adaptor protein 1)
- CTNND1 (catenin delta 1)
- SKAP2 (src kinase associated phosphoprotein 2)
- RET (ret proto-oncogene)
- CD6 (CD6 molecule)
- NEDD9 (neural precursor cell expressed, developmentally down-regulated 9)
- PPP1R11 (protein phosphatase 1 regulatory inhibitor subunit 11)
- HCK (HCK proto-oncogene, Src family tyrosine kinase)
- ACTC1 (actin alpha cardiac muscle 1)
- SPRY4 (sprouty RTK signaling antagonist 4)
- CCDC88A (coiled-coil and HOOK domain protein 88A)
- GTF2I (general transcription factor IIi)
- SH2B3 (SH2B adaptor protein 3)
- ALK (ALK receptor tyrosine kinase)
- FIP1L1 (factor interacting with PAPOLA and CPSF1)
- TXK (TXK tyrosine kinase)
- HLA-G (major histocompatibility complex, class I, G)
- SDC3 (syndecan 3)
- VAV2 (vav guanine nucleotide exchange factor 2)
- HOXA10 (homeobox A10)
- HNRNPH1 (heterogeneous nuclear ribonucleoprotein H1)
- MST1R (macrophage stimulating 1 receptor)
- KDR (kinase insert domain receptor)
- ACLY (ATP citrate lyase)
- NTRK1 (neurotrophic receptor tyrosine kinase 1)
- IFNAR1 (interferon alpha and beta receptor subunit 1)
- BTK (Bruton tyrosine kinase)
- CD34 (CD34 molecule)
- HSPD1 (heat shock protein family D (Hsp60) member 1)
- TDO2 (tryptophan 2,3-dioxygenase)
- FGFR3 (fibroblast growth factor receptor 3)
- EFS (embryonal Fyn-associated substrate)
- PTPRE (protein tyrosine phosphatase receptor type E)
- CDK1 (cyclin dependent kinase 1)
- MAP2 (microtubule associated protein 2)
- SHC1 (SHC adaptor protein 1)
- PTPN11 (protein tyrosine phosphatase non-receptor type 11)
